Gene set: MP_ABNORMAL_CIRCULATING_INTERLEUKIN_1_ALPHA_LEVEL
Species: Mus musculus
Database: MSigDB 2026.2.Mm, Mammalian Phenotype Ontology
Description: anomaly in the amount in the blood of an interleukin-1 subtype that occurs as a membrane-bound pro-protein form that is cleaved by proteases to form a secreted mature form; both membrane-bound and secreted forms of interleukin-1alpha are biologically active
Exact source: MP:0008637

Members (13):
Apex1, Casp4, Gt(ROSA)26Sor, Il10, Il10ra, Il1a, Il1r2, Il22, Itln1, Mmp25, Nfkbia, Slc6a14, Tnf
